Transcription factor: PKNOX1 (PBX/knotted 1 homeobox 1) (part 2 of 3)
Species: Homo sapiens
Database: UniBind robust binding sites
Method: ChIP-seq peaks with a well-placed motif match, within 1000 bases of a transcription start site; from most of the collection's experiments

Genes with a site, most supported first, continued:
MYH7B, GSS, AL035420.1, AL035420.3, LOC100419562, CHD6, OSER1-DT, CCN5, SYS1, SYS1-DBNDD2, EYA2, ZMYND8, ENSG00000289848, RNU6-919P, RNF114, ENSG00000231265, ENSG00000199218, ENSG00000287886, MIR4756, PPDPF, RTEL1-TNFRSF6B, RTEL1, ENSG00000280082, MIR99AHG, AP001172.2,
KRTAP25-1, TIAM1, ENSG00000230323, URB1, ENSG00000256073, MORC3, AP000692.2, LOC105369308, HLCS, HLCS-AS1, ENSG00000227702, ABCG1, RNA5SP492, MIR6070, KRTAP10-4, UBE2G2, ENSG00000236519, PTTG1IP, ADARB1, ENSG00000288885, S100B, CECR2, DGCR2, AC004471.1, CLTCL1,
TXNRD2, CRKL, BCRP2, ENSG00000251357, CABIN1, GUCD1, SGSM1, CRYBB2P1, Z99774.1, MIATNB, ENSG00000275942, ENSG00000276991, HSCB, CHEK2, XBP1, ENSG00000227813, ENSG00000230866, Z82244.2, MCM5, MTCO3P20, MTATP6P20, ENSG00000288778, PDXP-DT, PDXP, PLA2G6,
ENSG00000261202, ADSL, ENSG00000284431, EP300-AS1, RANGAP1, CENPM, SAMM50, RTL6, Z95331.1, AL008636.1, AC037193.1, TTLL3, MKRN2OS, XPC, LSM3, GRIP2, NR2C2, FGD5-AS1, CAPN7, COL6A4P1, TBC1D5, LOC105376975, KCNH8, KAT2B, RPL15,
ZCWPW2, MLH1, EPM2AIP1, CSRNP1, AC092053.2, TRAK1, PTH1R, MYL3, UQCRC1, SLC25A20, WDR6, RBM5, HYAL3, NAA80, UQCC5, SELENOK, ENSG00000289063, RPL10AP6, PRICKLE2, ADAMTS9-AS2, SLC25A26, ENSG00000163602, SHQ1, GABRR3, NIT2,
RDUR, PLCXD2, ABHD10, RNU6-1200P, TIMMDC1, ENSG00000272662, SEMA5B, KALRN, LINC02016, GATA2, ENSG00000244300, AC097105.1, TMEM108, ANAPC13, CEP63, ENSG00000288700, MSL2, TFDP2, CHST2, MBNL1-AS1, VEPH1, MYNN, ENSG00000244039, ENSG00000279673, ENSG00000287899,
FNDC3B, ENSG00000226779, MFN1, GNB4, RPL29P34, AC125613.1, SOX2-OT, ENSG00000276690, AC084211.1, MCCC1, MCF2L2, ABCC5-AS1, EHHADH-AS1, ENSG00000197099, LINC02026, ENSG00000225742, LINC01972, LINC01968, DLG1, LRCH3, ENSG00000232783, ENSG00000290936, ZNF876P, ZNF732, ZNF141,
ENSG00000248564, ENSG00000251535, AC079140.6, SLC49A3, POLN, HAUS3, ENSG00000290263, SH3BP2, NOP14, GRK4, HTT, HTT-AS, JAKMIP1, C4orf50, JAKMIP1-DT, MRFAP1, S100P, ENSG00000279859, PSAPL1, CPEB2-DT, TMEM156, UBE2K, KCTD8, LNX1, LNX1-AS2,
EXOC1-AS1, ENSG00000283156, ENSG00000290817, CENPC, ENSG00000162840, ENSG00000289942, G3BP2, HNRNPDL, GPAT3, KLHL8, NUDT9, FAM13A, MMRN1, PDLIM5, DNAJB14, NPNT, TBCK, AIMP1, LEF1, PITX2, AP1AR, ENSG00000260526, NEUROG2, NEUROG2-AS1, SEC24D,
BBS12, ENSG00000224786, ENSG00000223620, LOC101927259, ELF2, ENSG00000288785, CLGN, IL15, USP38-DT, MIR3139, ANAPC10, ABCE1, ENSG00000285713, OTUD4, ETFDH, C4orf46, FSTL5-AS1, AC074254.2, GALNT7, GALNT7-DT, AC019193.3, AC099343.2, LRRC14B, NDUFS6, MRPL36,
ENSG00000249116, MIR4458, ENSG00000286970, FBXL7, CDH18, SUB1, RAI14, SKP2, LMBRD2, EGFLAM-AS1, TTC33, RNU7-161P, ENSG00000279638, ENSG00000249069, AC034238.2, CDC20B, PDE4D, ARHGEF28, LINC01332, ENSG00000254310, RASA1, MEF2C, MEF2C-AS1, LUCAT1, NR2F1,
AC009126.1, LIX1, MAN2A1, CAMK4, STARD4, STARD4-AS1, APC, AC016556.1, ENSG00000248752, SEPTIN8, PPP2CA, MIR3661, ENSG00000272772, LINC01843, JADE2, PITX1-AS1, AC008406.3, RNU6-1148P, DNAJC18, ANKHD1, ANKHD1-DT, ANKHD1-EIF4EBP3, TMCO6, HARS2, HARS1,
AC005618.1, NR3C1, AC008652.1, RBM27, RBM27-POU4F3, TCERG1, ENSG00000253618, CSF1R, DCTN4, MFAP3, FAM114A2, LARP1, RPL21P57, HAVCR2, MED7, PWWP2A, CCNG1, ENSG00000254186, HMMR, NUDCD2, LOC102546299, LINC01366, ENSG00000288615, LOC100128059, GRK6,
ZFP62, TRIM7, SNORD96A, DUSP22, ENSG00000287265, WRNIP1, ENSG00000279368, ENSG00000285219, TFAP2A, TMEM14C, NEDD9, ENSG00000234261, ENSG00000217585, MYLIP, SOX4, LOC105374971, NRSN1, ARMH2, H4C1, LOC101928743, BTN2A2, HMGN4, LOC105374988, POM121L2, ZNF184,
AL021918.3, LINC01012, H2BC13, H2AC13, ENSG00000217862, ZSCAN23, ENSG00000225173, OR2H1, HLA-V, ENSG00000228432, HLA-B, AL671883.3, ENSG00000288587, MCCD1, RPL15P4, APOM, BAG6, MSH5, CLIC1, MSH5-SAPCD1, HSPA1B, ENSG00000289829, CFB, HLA-DQB1, HLA-DOB,
ENSG00000230313, DAXX, CUTA, KRT18P9, ZNF76, PPARD, MIR7111, SAYSD1, PRICKLE4, TOMM6, BICRAL, YIPF3, SLC29A1, LOC100505985, ENSG00000216775, LOC730101, PHF3, AL606923.2, MTO1, LCA5, AL391840.3, TBX18, ORC3, RARS2, PNRC1-DT,
MANEA, MANEA-DT, AL033379.1, NDUFAF4, POU3F2, SIM1, PDSS2, KPNA5, HEY2, HINT3, EPB41L2, ENSG00000200895, ENSG00000219532, MIR3662, LOC102723690, AL023581.1, PLAGL1, HYMAI, RAET1G, ESR1, SRP72P2, IGF2R, AL137005.1, MPC1, ENSG00000261420,
KIF25, ENSG00000226445, THBS2, ELFN1-AS1, SDK1-AS1, AC092171.4, ENSG00000235944, ENSG00000291099, CCZ1B, AC007128.2, TMEM106B, MACC1, GIRGL, IGF2BP3, ENSG00000225264, DPY19L2P3, ENSG00000237004, BBS9, TRGV11, POU6F2, RALA, ENSG00000229497, CCM2, SEPTIN7P2, ENSG00000291208,
LINC01446, ZNF713, ENSG00000249773, ENSG00000287699, CCT6P1, LINC03006, CCT6A2P, TMEM248, SBDS, TYW1, GTF2IP4, SPDYE10, CASTOR2, CCL24, POR, MIR4651, SRRM3, APTR, PHTF2, TMEM60, FZD1, NIPA2P1, AKAP9, DYNC1I1, SLC25A13,
ENSG00000284707, SMURF1, ZNF655, ENSG00000272647, CYP3A5, ZNF3, SRRT, ACHE, MUC12-AS1, TRIM56, MOGAT3, KMT2E, ENSG00000228393, ENSG00000239569, SRPK2, EFCAB10, AC005050.3, ENSG00000290116, LOC107986837, ENSG00000004866, MIR6132, FAM3C, AC006148.1, ENSG00000281490, AC011005.4,
ZC3HC1, LINC00513, LINC-PINT, CHCHD3, RNU6-92P, AC008154.1, AC083862.2, TRIM24, SVOPL, RAB19, NDUFB2, NDUFB2-AS1, ENSG00000286171, AC073140.2, ZNF467, ACTR3C, KCNH2, ABCB8, ABCF2, ABCF2-H2BK1, ACTR3B, ENSG00000289146, AC004863.1, ARHGEF10, LINC02950,
TDH-AS1, DLC1, TUSC3, PCM1, ENSG00000273484, NUDT18, LGI3, PIWIL2, ENSG00000254064, RHOBTB2-AS1, CCDC25, RNU6-1276P, AC025871.2, ENSG00000259196, KIF13B, GSR, AC124067.2, ENSG00000253181, NSD3, AC087623.2, GOLGA7, AP3M2, AC103724.3, LOC105375814, ATP6V1H,
MRPL15, NSMAF, AC068389.1, DNAJC5B, SNORD87, TMEM70, PKIA, LOC124902076, AC009812.1, LRRCC1, AC011773.1, PARAIL, OSGIN2, TMEM64, LAPTM4B, VPS13B, VPS13B-DT, DCSTAMP, TRPS1, AC090193.1, KLHL38, LOC101927588, LOC105375743, ENSG00000255313, AC100858.4,
MYC, PHF20L1, AC105180.1, AC087045.2, MINCR, RHPN1, RHPN1-AS1, ENSG00000181135, PLEC, HGH1, MROH1, AC084125.1, TMEM276-ZFTRAF1, PLGRKT, INCR1, LINC02851, LURAP1L-AS1, MLLT3, SNORA30B, APTX, UBE2R2, RPP25L, GALT, ENSG00000258728, VCP,
AL133410.1, TMEM8B, FAM221B, ENSG00000285645, CLTA, GNE, GRHPR, SHB, PABIR1, CEMIP2, ENSG00000230003, TLE1, TLE1-DT, FRMD3, ENSG00000270166, AGTPBP1, ISCA1, TUT7, CDK20, CARD19, LOC101927993, MIR548AU, AL161729.1, CDC14B, ZNF510,
TBC1D2, MSANTD3, ABCA1, AL359182.1, TMEM245, RNU6-1039P, HSDL2, SNX30, PRPF4, CDC26, AL359636.1, AL359636.2, RABEPK, NIBAN2, STXBP1, GOLGA2, SWI5, PTPA, AL161785.2, UBE2V1P4, NCS1, ENSG00000289000, LINC02846, LCN8, TMEM141,
ENSG00000272896, MAN1B1, MAN1B1-DT, PLCXD1, TBL1X, PIGA, RPL12P49, TAB3, AL592164.1, BCOR, EBP, ENSG00000286268, ENSG00000288053, PLP2, ENSG00000286181, ENSG00000290184, GNL3L, TRO, ENSG00000227486, SPIN2B, AL022157.1, ARHGEF9, LOC128031833, DLG3, DLG3-AS1,
SLC16A2, BRWD3, LOC124905202, APOOL, DACH2, DIAPH2, CENPI, ARMCX1, TCEAL8, TCEAL9, BEX3, TSC22D3, PSMD10, ATG4A, MIR448, CUL4B, C1GALT1C1, XIAP, APLN, UTP14A, ENSG00000225046, GPC4, SLC9A6, ZIC3, HCFC1-AS1,
DNASE1L1, LAGE3, RN7SL697P, GAB3, SNORA56, ENSG00000230092, ENSG00000225880, LINC01128, ENSG00000230021, ENSG00000217801, CCNL2, MRPL20-AS1, ATAD3C, ENSG00000233542, ENSG00000227589, AL365330.1, LRRC47, ICMT, ICMT-DT, GPR153, HES2, PLEKHG5, KLHL21, VAMP3, UTS2,
ENSG00000270330, RPL27P3, ENSG00000290109, H6PD, LZIC, NMNAT1, AL357140.2, TMEM274P, AGTRAP, ENSG00000226166, ENSG00000289380, TMEM51, TMEM51-AS1, TMEM51-AS2, FHAD1, FHAD1-AS1, DDI2, FAM131C, CPLANE2, SZRD1, LINC01783, RNU1-6P, NBPF1, RNU1-2, BX284668.6,
ENSG00000290122, SDHB, ENSG00000236648, ENSG00000240490, LOC117779438, PLA2G2C, ENSG00000284710, RPS4XP4, CDA, HP1BP3, ALPL, CDC42, LUZP1, HNRNPR, ASAP3, E2F2, RPL11, ELOA-AS1, GALE, FUCA1, AL590609.3, GRHL3, RCAN3, SRRM1, ENSG00000261349,
AL606491.1, AL020996.3, ZPLD2P, ARID1A, AL512408.1, GPN2, NUDC, TRNP1, TENT5B, GPR3, WASF2, ENSG00000233975, AL353622.2, SESN2, RCC1, ENSG00000279443, AL360012.1, RNU11, ENSG00000237934, ENSG00000231251, MATN1-AS1, AL137027.1, ENSG00000229167, DCDC2B, FAM167B,
LCK, TSSK3, FAM229A, BSDC1, ZNF362, A3GALT2, AGO1, LOC100128093, CSF3R, MACF1, PABPC4, HPCAL4, LINC02811, ENSG00000290111, ZFP69B, ZFP69B-DT, ENSG00000287743, NFYC, ENSG00000204060, PPIH, P3H1, C1orf50, ENSG00000283580, ERMAP, KDM4A,
ENSG00000284989, ENSG00000226499, MRPS17P1, TESK2, ENSG00000288208, GPBP1L1, AL604028.1, EFCAB14-AS1, EFCAB14, ENSG00000290081, STIL, AL356289.1, ELAVL4, C1orf185, SLC25A6P3, GAPDHP51, NRDC, COA7, TCEANC2, TMEM59, MIR4781, CYB5R5, SSBP3, DHCR24, ENSG00000233203,
AC096536.2, PCSK9, AL603840.1, ENSG00000260971, JUN, ENSG00000290013, LOC101926907, AL136985.2, HSD52, HOOK1, LINC01748, AL162400.1, PGM1, ROR1, MIR101-1, MIR3671, LEPR, LEPROT, LOC124900434, LOC100133029, AL359894.1, AL353771.1, CTH, ZZZ3, DNAJB4,
AC103591.3, AC098657.2, ADGRL2, AC116099.1, ENSG00000229486, LPAR3, SYDE2, ZNHIT6, SH3GLB1, CLCA4-AS1, ENSG00000267561, PKN2-AS1, GBP2, AL161797.1, LINC02788, ENSG00000229067, DIPK1A, RN7SL692P, AL049796.1, ENSG00000230427, AC092802.2, PALMD, FRRS1, AGL, EXTL2,
AC104506.1, S1PR1, ENSG00000225938, LINC01676, VAV3, SLC25A24, ENSG00000280186, PRPF38B, ENSG00000290126, GPSM2, ENSG00000251484, SARS1, MYBPHL, AL450468.1, SLC16A4, CEPT1, DRAM2, INKA2, INKA2-AS1, MIR4256, CAPZA1, MRPL53P1, MOV10, SLC16A1, RPS15P1,
CSDE1, ENSG00000233730, LOC124904669, RNU6-817P, ATP1A1-AS1, MIR548AC, WARS2, PHGDH, RNVU1-19, AC253572.2, RNVU1-4, SRGAP2C, RUMY2, AC239800.2, ENSG00000233586, AC246785.3, ENSG00000290121, HJV, RNVU1-6, ENSG00000233396, AC239799.2, ENSG00000287978, CHD1L, GPHRB, RNVU1-22,
ENSG00000234283, RNVU1-3, ENSG00000206828, LINC00869, MTMR11, VPS45, ENSG00000285184, CIART, ENSG00000289041, ADAMTSL4, MIR4257, AL590133.1, LYSMD1, ENSG00000163156, ZNF687, ZNF687-AS1, RN7SL444P, SNX27, RIIAD1, CELF3, TDRKH, TDRKH-AS1, RORC, TCHHL1, FLG-AS1,
LCE1F, IVL, SPRR1A, PGLYRP4, S100A8, NPR1, ENSG00000231827, DENND4B, ATP8B2, RNU7-57P, KCNN3, PBXIP1, FLAD1, ZBTB7B, ADAM15, EFNA3, THBS3, MTX1, HCN3, RUSC1, RUSC1-AS1, ENSG00000227773, ENSG00000203761, RIT1, KHDC4,
LMNA, SLC25A44, PMF1, PMF1-BGLAP, MIR9-1HG, INSRR, ETV3, LINC01704, OR6K1P, OR6K4P, DUSP23, ENSG00000279430, IGSF9, SLAMF6, CD84, TSTD1, ADAMTS4, NDUFS2, MIR5187, MPZ, AL592295.4, FCRLA, DUSP12, AL590408.1, MIR556,
RGS4, LOC107985451, LRRC52-AS1, FMO9P, STYXL2, RPS17P6, RPS18P4, GPR161, BLZF1, NME7, ENSG00000234604, SLC19A2, Z99572.1, FMO4, C1orf105, KLHL20, RASAL2, RALGPS2, FAM20B, TDRD5, ENSG00000230124, ENSG00000225857, ENSG00000270711, RNA5SP71, LAMC2,
NMNAT2, RGL1, ARPC5, GS1-204I12.4, ENSG00000235083, AL136987.1, AL138778.1, ZBTB41, ENSG00000290127, LOC124904478, MROH3P, IGFN1, PHLDA3, CSRP1, CSRP1-AS1, AL691482.3, LGR6, PPP1R12B, RNU6-89P, ENSG00000226148, ENSG00000236035, ENSG00000223505, LINC00628, AL512306.3, ENSG00000225063,
RNU2-19P, CD46, CD34, ENSG00000287046, TRAF3IP3, RNU5A-8P, AL034351.3, DTL, INTS7, ATF3, PROX1-AS1, AC011700.1, KRT18P12, PTPN14, ESRRG, ENSG00000286775, EPRS1, BPNT1, DISP1, SUSD4, CAPN8, RNU6-1248P, WDR26, ENSG00000289962, AL117348.1,
ACBD3, PARP1, ENSG00000228525, CTSBP1, RPS18P3, MRPL55, GJC2, IBA57-DT, AL670729.2, RNA5SP78, URB2, TAF5L, TSNAX, TSNAX-DT, TSNAX-DISC1, ENSG00000287856, NTPCR, AL355472.3, COA6, COA6-AS1, AL161640.1, IRF2BP2, LINC01132, ENSG00000258082, LOC124904559,
AL139161.1, ERO1B, LGALS8, LGALS8-AS1, MTR, ENSG00000234872, RNU5F-8P, OPN3, CHML, AL133390.1, AL606534.3, ENSG00000289055, AL590483.2, ENSG00000225401, SMYD3-AS1, SMYD3, ENSG00000227953, TRIM58, ZNF672, ZNF692, ZNF692-DT, IDI1, RNU6-889P, AL356433.1, LINC02669,
LINC00705, CALML3, ENSG00000201581, SFMBT2, ENSG00000289239, ITIH5, GATA3-AS1, AL390294.1, CELF2, USP6NL, ECHDC3, PRPF18, MINDY3, TRDMT1, VIM-AS1, VIM, CACNB2, MALRD1, UBE2V2P1, ENSG00000228860, BMI1, ENSG00000277563, PRTFDC1, ENSG00000285859, ACBD5,
LOC124902596, RN7SKP39, ENSG00000232624, AL359532.1, ZNF438, EPC1-AS1, ITGB1, ITGB1-DT, RPL7AP53, RN7SL398P, HSD17B7P2, ZNF33B, LOC105378268, CSGALNACT2, CSGALNACT2-DT, ZNF485, CAP1P2, ENSG00000223910, ENSG00000277757, ENSG00000290529, ENSG00000230501, MARCHF8, ZFAND4, MSMB, ENSG00000251079,
ENSG00000254929, ENSG00000290453, FRMPD2, ENSG00000279822, TMEM273, AL138760.1, C10orf53, TIMM23B-AGAP6, TIMM23B, PARG, SGMS1, ENSG00000226200, ENSG00000227121, ENSG00000270541, AL592430.2, AL451049.1, ADO, AC067751.1, EGR2, JMJD1C-AS1, REEP3, LRRTM3, ENSG00000289325, RPL21P92, AL133551.1,
MYPN, ENSG00000234102, RUFY2, HK1, TSPAN15, COL13A1, PPA1, PALD1, ADAMTS14, LOC105378353, PSAP, SPOCK2, DNAJB12, RNU6-805P, MICU1, ENSG00000231471, SYNPO2L-AS1, POFUT4, ENSG00000279689, CHCHD1, NDST2, ADK, SAMD8, AL589863.2, LRMDA,
ENSG00000278992, DLG5, LINC00856, AL356753.1, SFTPA2, PRXL2A, ENSG00000226659, RNU6-325P, AL844892.2, AGAP11, BMS1P3, ENSG00000272508, FAM25A, AL157893.2, ANKRD22, LIPA, IFIT2, LOC124902477, ENSG00000224289, PCGF5, HHEX, AL157396.1, PLCE1, HELLS, ENSG00000234026,
SORBS1, CCNJ, TLL2, LCOR, C10orf62, DNMBP-AS1, CHUK, ENSG00000227492, CWF19L1, OLMALINC, ENSG00000289301, LZTS2, TLX1, TLX1NB, RPS15AP29, SH3PXD2A, SLK, ITPRIP, LINC02620, AL731574.1, MXI1, PDCD4, ACSL5, MIR4295, PLEKHS1,
SHTN1, ENSG00000271343, ATE1, DMBT1, IKZF5, AL160290.1, ABRAXAS2, MIR4296, RPS27P18, UROS, EBF3, C10orf143, LINC01164, CALY, AC137894.1, RASSF7, LMNTD2, LMNTD2-AS1, CHID1, CTSD, TSPAN32, C11orf21, TSSC4, ENSG00000276105, ENSG00000276494,
PHLDA2, NUP98, PGAP2, RHOG, ENSG00000230593, STIM1, TRIM68, HBE1, OR51Q1, MRPL17, GVINP2, ENSG00000291143, OR2AG1, OR6A2, ZNF215, AC087280.2, TRIM66, ENSG00000255159, DENND2B, ZNF143, ZNF143-AS1, AC011092.3, AMPD3, LYVE1, LOC101928053,
ZBED5, ZBED5-AS1, GALNT18, RRAS2, PSMA1, ENSG00000256206, NUCB2, ENSG00000256464, TSG101, ENSG00000289499, E2F8, NAV2, ENSG00000270607, NAV2-AS3, ANO3, BBOX1-AS1, AC110058.1, ENSG00000281880, ENSG00000285283, PRRG4, ENSG00000241255, HIPK3, ENSG00000284969, LMO2, ELF5,
EHF, APIP, ENSG00000215380, TRIM44, AC090692.3, AC090692.1, C11orf96, ACCS, AC018716.2, PHF21A, MIR3160-1, MIR3160-2, SPI1, MIR4487, KF459542.1, NUP160, TRIM64C, APLNR, CNOT12, ZDHHC5, CTNND1, ENSG00000289621, ENSG00000288788, LOC102723575, PATL1,
TCN1, MS4A10, PTGDR2, LOC105369329, LOC101927495, INCENP, AP002793.1, SCGB1D2, ROM1, EML3, GANAB, POLR2G, NXF1, STX5, STX5-DT, SLC3A2, SNHG1, SNORD25, SNORD26, CHRM1, LOC124902684, LGALS12, AP000753.1, RTN3, MARK2,
FERMT3, VEGFB, FKBP2, LOC114841035, ESRRA, PYGM, SF1, ENSG00000269038, MIR194-2HG, SYVN1, SPDYC, TALAM1, LTBP3, SIPA1, OVOL1-AS1, OVOL1, PELI3, DPP3, RBM4, TOP6BL, RHOD, PTPRCAP, PITPNM1, ALDH3B1, PPP6R3,
ENSG00000287725, ENSG00000255606, LINC01488, ANO1, AP000879.1, PPFIA1, ENSG00000289074, AP001271.1, KRTAP5-10, AP000867.5, KRTAP5-14P, LRRC51, PDE2A, PDE2A-AS1, FAM168A, MRPL48, UCP3, ENSG00000280269, KCNE3, POLD3, SPCS2, XRRA1, OR2AT4, ENSG00000284722, SERPINH1,
AP003031.1, THAP12, AP002812.3, ENSG00000255115, NDUFC2, NDUFC2-KCTD14, NARS2, LINC02951, ENSG00000255051, ANKRD42, SYTL2, RNU6-560P, FZD4, TMEM135, FAT3, ENSG00000279454, AP000943.1, ENSG00000255666, AMOTL1, SESN3, FAM76B, CEP57, LINC02737, DCUN1D5, AASDHPPT,
KBTBD3, ACAT1, AP002433.1, POGLUT3, BTG4, HOATZ, AP001781.1, CFAP68, CLDN25, AP000462.1, BACE1, CD3D, AP001267.4, AP001267.2, ENSG00000255422, CENATAC, ENSG00000255121, AP003392.4, VPS11, LOC124902769, RNU6-1123P, TRPC6P5, VWA5A, OR10D3, OR8B6P,
OR8B5P, ENSG00000229386, OR8B12, OR8Q1P, ENSG00000255045, PATE1, HYLS1, ENSG00000255027, AP000821.1, AP001893.3, TIRAP-AS1, ST3GAL4, GSEC, MIR6090, KCNJ5-AS1, ARHGAP32, NFRKB, PRDM10, PRDM10-DT, ENSG00000255057, LINC02706, ENSG00000256948, NINJ2-AS1, RNU4ATAC16P, ENSG00000271500,
LINC00940, ENSG00000256837, AC005293.1, ENSG00000256030, RHNO1, AKAP3, NDUFA9, ENSG00000255639, AC005906.2, PLEKHG6, LPAR5, GNB3, CDCA3, USP5, LRRC23, ENSG00000111671, RPL13P5, C1RL, RBP5, ENSG00000285142, NECAP1, RIMKLB, PHC1, AC006581.2, KLRG1,
LINC02366, RNU7-60P, BORCS5, LOH12CR2, ENSG00000270296, RPL13AP20, H4C16, MGP, ARHGDIB, KCNJ8, ENSG00000250166, LINC02955, AC087239.1, ENSG00000289928, LMNTD1, INTS13, TM7SF3, AC087257.1, FAR2-AS1, ERGIC2, DENND5B, DENND5B-AS1, RNU5F-4P, BICD1, BICD1-AS1,
CPNE8, ENSG00000257718, AC008083.2, AC074029.3, ASB8, CCDC184, ENSG00000257763, AC024257.4, TUBA1A, C1QL4, AQP5-AS1, SMARCD1, RNU6-1273P, TFCP2, DAZAP2, SLC4A8, SLC4A8-AS1, ACVRL1, ACVR1B, KRT81, AC121757.1, ENSG00000258120, KRT78, ENSG00000241146, TNS2,
SOAT2, ITGB7, AAAS, MAP3K12, ATF7, ATF7-NPFF, LINC03233, CISTR, HOXC9, HOXC-AS2, HOXC6, HOXC5, MIR615, LINC03234, LOC100240735, AC023794.6, SCAT2, NFE2, PDE1B, AC079310.1, OR6C76, ORMDL2, SARNP, MYL6B-AS1, ENSG00000278400,
LOC390332, TAC3, MIR1228, NXPH4, COXFA4L2, INHBE, ARHGAP9, MARS1, DCTN2, CDK4, MARCHF9, ENSG00000290896, SRGAP1, AC135279.4, LOC124902953, RPL21P18, GRIP1, IL26, SAXO6, ENSG00000251301, ENSG00000256678, ENSG00000289595, RNU4-65P, ENSG00000257723, LINC02882,
LOC100130268, PHLDA1, ZDHHC17, AC027288.1, ENSG00000258044, PPP1R12A, OTOGL, TMTC2, AC090680.1, LRRIQ1, TSPAN19, MGAT4C, DUSP6, GALNT4, ENSG00000270344, MRPL2P1, ENSG00000257725, ENSG00000274647, LINC01619, BTG1, ENSG00000245904, SOCS2, SOCS2-AS1, CRADD, CRADD-AS1,
AC012464.2, MIR5700, KRT19P2, MIR492, METAP2, PGAM1P5, ENSG00000283422, BLTP3B, ANO4, CHPT1, AC010205.1, AC025265.3, SLC41A2, TMEM263-DT, MTERF2, ENSG00000289344, PRDM4-AS1, CMKLR1, AC008119.1, SELPLG, ARPC3, PPP1CC, CCDC63, TMEM116, DDX54,
RITA1, PLBD2, TBX3, AC078880.4, MED13L, AC079384.2, LINC00173, AC125603.3, AC125603.1, SPRING1, ENSG00000256311, RN7SKP197, PXN, RNU4-2, COQ5, TMEM120B, RHOF, TIALD, MLXIP, ENSG00000280381, AC145423.3, TMED2, ENSG00000247373, ENSG00000279121, RNU6-927P,
ENSG00000256906, RIMBP2, ENSG00000256151, AC138466.3, AC148477.10, ENSG00000280287, CHFR, ENSG00000236617, ZDHHC20, ENSG00000234685, ENSG00000262619, LOC124903134, SACS, LOC124903135, TNFRSF19, WASF3, CDX2, PAN3, LINC00572, ENSG00000215515, N4BP2L1, ENSG00000226968, STARD13, AL627232.1, AL139383.1,
RFC3, ENSG00000280431, DCLK1, CCDC169, CCDC169-SOHLH2, SUPT20H, COG6, ENSG00000215483, ENSG00000288542, FOXO1, MRPS31, SLC25A15, RGCC, ENSG00000277831, RN7SKP4, ENSG00000170919, LCP1, LINC00563, NUDT15, RB1, ENSG00000277752, DLEU2, ENSG00000275559, ENSG00000276089, AL137060.3,
AL158195.1, RNA5SP28, ENSG00000290856, ENSG00000225510, ENSG00000275071, LINC02338, ENSG00000279657, LINC00355, HNRNPA3P5, ENSG00000280580, PSMD10P3, ENSG00000289644, AL139230.1, COMMD6, MYCBP2-AS2, AL158064.1, ENSG00000285699, SLITRK5, MIR4500HG, MIR92A1, MIR20A, MIR18A, MIR19A, MIR19B1, MIR17,
ENSG00000289204, DZIP1, MIR623, CLYBL, PCCA, ENSG00000274605, ENSG00000287330, MYO16, IRS2, AL162497.1, ING1, LINC00454, BX072579.2, ENSG00000232487, OR4U1P, OR11H5P, AL356019.2, OSGEP, APEX1, ENSG00000259060, RNASE6, ENSG00000136315, RNASE7, OR5AU1, RPGRIP1,
ENSG00000256221, TRDJ2, TRAJ24, TRAJ23, TRAJ14, TRAJ13, OR6J1, PRMT5, PRMT5-DT, AJUBA, SLC7A8, EFS, PCK2, EMC9, ENSG00000289757, GMPR2, NFATC4, KHNYN, CBLN3, STXBP6, MIR4307HG, ENSG00000286479, LINC02282, AL135878.1, LINC03199,
PRKD1, HECTD1, SPTSSA, EAPP, ENSG00000279423, PSMA6, AL133304.1, NKX2-1, ENSG00000253563, ENSG00000257520, ENSG00000258690, AL121790.2, ENSG00000270713, RRAGAP1, LOC124903416, FANCM, LINC02303, RPL36AL, MGAT2, POLE2, ENSG00000282885, ENSG00000214900, ENSG00000289531, TRIM9, ENSG00000258537,
GNG2, RTRAF, PSMC6, DDHD1, DDHD1-DT, AL161757.3, ENSG00000258592, AP5M1, EXOC5, CCDC198, LINC01500, JKAMP, L3HYPDH, PPM1A, ENSG00000258556, C14orf39, MNAT1, CDC50B, SNAPC1, ENSG00000261242, RNU7-116P, SYNE2, HSPA2, HSPA2-AS1, AL139022.2,
AL355076.2, FUT8, ENSG00000276116, GPHN, RDH11, RDH12, RN7SL108P, AL121820.2, RNU6-921P, ENSG00000258957, PLEKHD1, AL157996.2, ADAM21, SYNJ2BP, SYNJ2BP-COX16, AC004828.2, ENSG00000133961, PTGR2, ENSG00000258653, BBOF1, ENTPD5, TMED10, AL691403.2, AF111169.3, AC009396.1,
SEL1L, SPATA7, PTPN21, PSMC1, NRDE2, AL512791.1, LINC00642, LINC02317, SNORA11B, LYSET, MOAP1, ENSG00000259066, IFI27L2, SERPINA1, ENSG00000289541, SERPINA12, EVL, ENSG00000258982, BEGAIN, ENSG00000289278, MIR136, ENSG00000258399, MIR432, ENSG00000225746, ENSG00000276225,
LINC02285, LOC124903386, AL118558.3, ENSG00000289482, AL118558.4, MOK, CINP, TECPR2, MIR4309, LINC02691, INF2, AL583722.2, ZBTB42, ENSG00000279140, AL583810.3, AHNAK2, GPR132, PACS2, BRF1, CRIP2, TEDC1, ENSG00000199480, IGHVIII-82, TJP1, ENSG00000259720,
FMN1, LOC105370759, ENSG00000287973, ANP32AP1, ENSG00000137843, PHGR1, CHST14, DNAJC17, ZFYVE19, RHOV, ENSG00000274798, ENSG00000157021, OIP5, NUSAP1, RTF1, MIR626, PLA2G4B, EHD4, PLA2G4E-AS1, CAPN3, MAPDA, LCMT2, TUBGCP4, ZSCAN29, MAP1A,
PDIA3, CATSPER2P1, B2M, PATL2, AC051619.7, AC051619.8, AFG2B, SQOR, SEMA6D, TRPM7, LOC128092252, AP4E1, ENSG00000273674, SCG3, RNU6-90P, AC023906.3, ENSG00000280362, RAB27A, AC018926.2, ENSG00000261823, ENSG00000199730, MINDY2-DT, DDX18P2, ENSG00000291020, RAB8B,
DAPK2-AS1, ENSG00000248415, ENSG00000259635, OAZ2, PIF1, AC013553.4, PDCD7, PARP16, SNORA24B, MAP2K1, SNAPC5, MIR4512, AAGAB, IQCH, MAP2K5-DT, ENSG00000260602, CORO2B, SPESP1, SPESP1-NOX5, U3, ENSG00000260173, PKM, REC114, NPTN, CD276,
ENSG00000261606, SCAMP5, PTPN9, NRG4, ENSG00000278991, HMG20A, LOC101929457, ENSG00000273512, MORF4L1, CTSH, ENSG00000279834, ENSG00000259692, CPEB1, CPEB1-AS1, AP3B2, ENSG00000259315, ENSG00000279758, BNC1, SH3GL3, RNU6-401P, AC012291.2, MIR548AP, ISG20, RHCG, ENSG00000288872,
ENSG00000258754, NOP35P1, LETR1, AC012409.1, SCDAL, ENSG00000251209, ARRDC4, LOC124903587, FAM169BP, ENSG00000259228, LINS1, AC090907.1, LINC02348, OR4F14P, SNRNP25, HBA1, MRPL28, PGAP6, RPL23AP5, ENSG00000230428, PIGQ, ENSG00000282907, RAB40C, METTL26, ENSG00000259910,
LINC00254, ENSG00000289722, CCNF, PDPK1, SRRM2-AS1, ZG16B, PRSS22, AC003965.2, FLYWCH1, GREP1, LOC124900372, RNU1-125P, AJ003147.1, OR1F1, OR1F2P, ZNF174, ZSCAN32, NAA60, ENSG00000263212, DNASE1, GLIS2-AS1, HMOX2, NMRAL1, CDIP1, NUDT16L1,
UBN1, GLYR1, AC007223.1, LOC100131080, ABAT, HAPSTR1, ENSG00000261617, ENSG00000261810, AC027277.2, PRM3, LOC124900380, ENSG00000262636, ZC3H7A, AC010654.1, AC010333.3, AC109597.2, ERCC4, MRTFB, MYH11, RNU6-213P, CEP20, SPRING1P3, AC009152.6, SYT17, ENSG00000259925,
TMC5-AS1, AC005632.3, SDR42E2, SMG1P1, RRN3P3, ENSG00000291060, ENSG00000262587, LCMT1P1, ENSG00000237140, IL4R, AC106739.1, TPRKBP2, SGF29, AC020765.2, SULT1A2, SULT1A1, ENSG00000261419, SH2B1, TUFM, SPNS1, ENSG00000261067, ENSG00000260908, LOC101928215, AC009093.2, AC009093.4,
ENSG00000198106, ENSG00000289029, QPRT, ENSG00000289181, PAGR1, CDIPT, AC120114.2, LOC112694756, GDPD3, SGF29P2, ENSG00000290693, ZNF688, AC002310.2, CTF1, AC009088.3, AC026471.4, ENSG00000260472, ZNF267, ENSG00000260782, HDIP1, LINC02192, AC026462.4, MPHOSPH10P1, FTO, ENSG00000280392,
AC007496.1, AC018553.1, LINC02140, LOC105371272, AC106742.1, ENSG00000245694, IRX5, ENSG00000289307, AC026461.3, MT1F, MIR6863, AC023825.2, ARL2BP, AC009090.3, CCDC102A, ADGRG1, ADGRG3, AC018552.2, KATNB1, ENSG00000288753, KIFC3, BEAN1-AS1, AC010542.2, TRADD, FBXL8,
HSD11B2, AC009061.1, NFATC3, AC020978.6, ENSG00000279621, PDF, NQO1, NQO1-DT, EXOSC6, IL34, ENSG00000279123, ENSG00000261348, SNORD71, ENSG00000263311, DHX38, TXNL4B, LINC01572, ENSG00000279591, AC009120.5, PSMD7, PSMD7-DT, RFWD3, AC099508.1, RPS4Y1P1, AC009163.7,
AC009163.6, ARLNC1, C16orf46-AS1, CMIP, AC099524.1, AC092142.2, MBTPS1, ENSG00000260018, ENSG00000261471, AC025280.1, AC025280.3, AC025280.2, ENSG00000270313, CLMB, ENSG00000289932, ENSG00000268505, LINC01082, ENSG00000279142, AC093519.2, MIR5189, SNAI3-AS1, ENSG00000287351, VPS9D1-AS1, VPS53, MYO1C,
AC090617.2, PAFAH1B1, RAP1GAP2-AS1, TRPV3, EMC6, TAX1BP3, CXCL16, ENO3, BTF3P14, MED31, C17orf100, XAF1, EIF5A, KCTD11, CHRNB1, CD68, CNTROB, TRAPPC1, ALOX12B, MIR4314, PER1, SLC25A35, ENSG00000271029, KRABD2, ENSG00000288750,
DNAH9, ENSG00000263684, RPL21P122, RNU11-2P, LINC00670, AC005304.1, ENSG00000223544, AC093484.4, SNORD49A, ZNF624, AC098850.2, LINC02090, ENSG00000225442, FLCN, ENSG00000264187, AC055811.3, AC020558.1, SREBF1, LLGL1, PRPSAP2, EPN2-AS1, MFAP4, ALDH3A2, SPECC1, ENSG00000274748,
LOC124903956, LGALS9, NOS2, LYRM9, ENSG00000266202, LOC124900393, ENSG00000266190, Vault, PYY2, FOXN1, SUPT6H, SDF2, FAM222B, ENSG00000264066, MIR451B, MIR144, MIR4732, MIR451A, FLOT2, AC024267.6, ENSG00000263709, RNU6-1034P, RNU6-920P, BLMH, ATAD5,
EVI2B, MYO1D, MYO1D-DT, TMEM98, SPACA3, AC024610.2, LINC01989, PEX12, MRM1, AC243773.2, ENSG00000279119, CWC25, MIR4727, LASP1, AC006441.3, CACNB1, STAC2, PPP1R1B, GSDMA, NR1D1, ENSG00000279199, RARA-AS1, LOC105371773, CCR7, KRTAP4-6,
ENSG00000236473, KRT13, KRT42P, CNP, DNAJC7, AC099811.1, HSD17B1, PSMC3IP, AC067852.5, AC100793.4, TMEM106A, ETV4, MEOX1, TMUB2, ASB16-AS1, ATXN7L3, ATXN7L3-AS1, KIF18B, ENSG00000267334, ENSG00000289024, HEXIM1, AC142472.1, HEXIM2, ENSG00000224505, ENSG00000267121,
RNA5SP443, EFCAB13, ENSG00000263293, KPNB1-DT, SP6, COPZ2, MIR152, HOXB2, HOXB-AS1, HOXB4, HOXB3, MIR10A, HOXB-AS3, HOXB5, HOXB8, HOXB9, ENSG00000244649, LINC03057, HOXB13, IGF2BP1, AC091133.3, ZNF652, ZNF652-AS1, AC091180.4, DLX3,
AC015909.3, ENSG00000249406, XYLT2, LOC105371824, CACNA1G, PCTP, ENSG00000262408, AKAP1, AKAP1-DT, AC015845.2, ENSG00000264914, ENSG00000280233, DYNLL2, DYNLL2-DT, MIR142HG, TSPOAP1-AS1, ENSG00000285897, AC100832.2, PTRH2, TUBD1, RPS6KB1, ENSG00000267526, WFDC21P, APPBP2, ENSG00000259349,
TBX4, MRC2, ENSG00000279713, SMARCD2, TCAM1P, ERN1, ENSG00000289957, POLG2, RGS9, ENSG00000289587, PSMD12, KPNA2, ABCA8, ENSG00000228639, LINC01152, SLC39A11, AC125421.1, TTYH2, MGC16275, RAB37, NAT9, SLC38A12, MRPS7, GGA3, GALK1
